Gene list: LN319
Species: Homo sapiens
Database: Harmonizome dataset Achilles Cell Line Gene Essentiality Profiles
Description: Anaplastic astrocytoma cell line. (BRENDA Tissue and Enzyme Source Ontology, BTO_0002215)
Set type: cell line
Association: gene-cell line associations by sensitivity of cell line to gene knockdown
Measurement: relative cell proliferation

Increased fitness (496):
SLC22A13, HNMT, EVPL, CBLIF, L3MBTL4, TUBB4B, MTA3, FCER1A, CASP2, ANXA4, TMPO, ACSL4, IL16, ENAH, ERCC8, SLC28A1, SLC2A4, AADAC, GBA2, APAF1, PLA2G7, PRRG4, DOCK2, RFC1, CCR1,
DNM1L, BCKDHA, PPARGC1B, CYP4F22, CTSB, ZNF626, ATP1A2, HARS2, IL17RC, SLC17A5, ZNF728, NUP98, SLC19A2, GNPNAT1, ITGA7, ACAT2, GK, HGS, RGS1, ZBTB24, TNFRSF19, CCNT1, S1PR2, COPS2, YEATS4,
MS4A6E, PDE12, HSPE1-MOB4, POFUT2, ZNF253, QRFPR, TREML2, TSTD2, SLC6A8, PCDHGA2, INPP5F, ABCA6, LILRP2, METTL4, TBL1XR1, SCYL3, AWAT2, IL1RN, ZNF329, SIAE, PTCH1, ZNF138, QKI, TMEM234, PRKACG,
ALDH8A1, SLC6A10P, ABCB1, UBAC2, THRB, PTPRF, P2RX4, MATR3, ZNF493, ZNF430, TBC1D8, RAB19, CSAD, CPPED1, OR1B1, BRIP1, PAF1, MNX1, TARBP1, CARS1, ZNF213, SLC5A9, PRMT1, SLC9A8, PYROXD1,
RSPO3, PRKDC, PRPSAP1, NFRKB, UGT2B15, PHF6, CNGA1, MOB4, PLPP1, MVD, DDX17, PDE3A, IL12A, ATXN3, CDC14C, ADSS1, ABHD14A, CDH6, TRPV6, CD151, ATXN7, ATP6V1C2, VIM, SLC28A2, XPNPEP3,
ZNF676, SNRPE, DRC8, KAT2B, PLK2, TSPO, EHMT1, LANCL1, ILK, CDAN1, ABL2, EEF1A1, LGI1, H2BW2, TPM3, BCCIP, ADAMDEC1, PPP1R8, IFNA2, GATA6, ZNF239, PRSS35, ZNF566, LRRFIP2, CPB2,
GLIS1, NAT8B, NDUFA1, ST6GALNAC4, RHEB, MAN1A2, BATF, ARAP3, HTR1E, ZNF91, PFN1, ARHGAP15, ST8SIA1, ZP2, PSMC6, RPGRIP1, ADARB2, ST13, CDKL3, LMO7, DDHD2, MTREX, PNLIP, PIGK, STX19,
MTOR, CXCR1, TPR, CXCR3, DSG1, ZNF140, SPNS1, RNF152, RPL23AP64, GJA5, GK5, ST3GAL1, SPOCK1, DTX3L, SLC27A5, TRIR, ZNF800, CD109, ESPL1, ST3GAL5, SQOR, ZNFX1, GPR35, SLC9A2, PAK1IP1,
OR4K17, ALDH1A3, NMNAT3, RHOT1, SSBP2, PCDHA2, TMX3, ADGRF5, IK, NR1H4, RGS11, MTFMT, XIAP, CYLD, EDA, AK3, PKD2, ZNF43, TIPE2, REG1B, AHCYL1, PPP1R12B, CD59, DDX27, PECAM1,
SGIP1, VPS37A, AGPS, SLC2A11, SPOCK3, PCGF6, PRKACA, MRGPRD, GGPS1, MRPS16, PCDHGA11, DLG5, CYB5A, TNKS, ARSA, ZNF257, RTEL1-TNFRSF6B, SMARCC1, RBM39, RRAGC, TXNDC15, CAND1, WNT4, ROBO3, LRSAM1,
CLCA1, LSR, POLG2, ZNF22, CYP21A2, EEF1D, DHX29, AHCYL2, PCCA, TFB1M, LDHB, NOP16, NCOR1, DDOST, NEK5, PCDHA6, ZNF208, FASN, CHRNB1, RNF25, IL9R, C1orf87, ZNF92, H3C1, ZFP37,
SORCS2, BCAT1, ATP5F1C, ABCC8, OR10J1, INSRR, SNAPC1, ZNF585A, POFUT4, TXNDC8, COX7C, CPA6, CHI3L1, TNPO2, VRK3, EIF2B1, RUNDC3A, HECTD1, IL1RAP, EOMES, RPL5, ADAMTSL4, ST13P4, PRKCSH, ELL,
GNA14, LPAR1, BATF2, ZNF529, GMIP, HSPA4, KRT28, SSRP1, CHEK1, EIF3I, CUL9, CYP21A1P, CCL24, KDR, ITGAL, NPTXR, HELLS, AOX1, CRX, PTGS1, LEO1, TPK1, RNF141, MSMO1, CD34,
OR52W1, GATAD1, HCRTR2, MAN2B2, RBM25, AJAP1, BIRC8, STIL, SUOX, LAMP2, PPP2R2D, IFNA21, H2AC17, GPR107, GALK2, NAPSA, NAA10, TEX30, DPP8, G6PC2, ARL9, HAUS1, ZNF320, TRPM5, SLC7A2,
TRPV3, IFNAR1, TAS2R42, PDE6D, MEST, STK3, OR5M1, PCDHA10, MXI1, USO1, ADH6, NDUFV2, HHAT, CXCL11, HLA-DRB5, PFAS, LYRM7, OR2L3, ZNF702P, MBOAT7, PIK3R6, ASL, CNGB1, CHD8, ZNF611,
ALDOC, PTGR1, UCP3, SCAP, SP3, ATP6V0E2, TNFRSF8, DRP2, RAB20, GAP43, AP3D1, HNRNPU, RYK, PGK2, CENPN, ELAC1, ASAH2, PSMC3, LIMD1, SPPL2A, ACTL8, KLF6, NSF, SLC36A1, EWSR1,
GNAI2, PLD2, S100A10, BRPF3, CCNB1IP1, VARS1, PDAP1, SGPP2, SOS1, SMPDL3A, PIGR, IFNK, PCBP1, KDM2A, C1RL, OIP5, ZNF479, DBN1, PCYOX1, FBXO24, HLA-E, ACAT1, ATP6V0D2, GRHL2, TEC,
SLC39A12, ALDH2, HLA-DRB4, SECISBP2L, CCNL1, TMF1, ANAPC2, SARS1, GPR174, CWF19L1, MAPRE2, MSANTD2, TBC1D25, DUS1L, LALBA, MTMR12, ZNF281, SCN1B, APOBEC3F, FERMT1, SDK1, ATM, CYP8B1, SRI, PPP1R14C,
NKX2-5, SLC1A7, HAL, BCL7C, SCAF11, SLC25A18, NAT10, NLN, SRGAP3, DCTN1, VANGL1, ZNF711, ZNF571, UBA3, KCNA1, CD300C, BRSK1, SMG1, SLC29A3, SLC39A10, STK32A, STAT3, HLA-DRB6, PIK3CG, H1-9P,
POU2F2, XPOT, ACSM1, WT1, BIRC6, OR2H1, ERI1, KIF13B, CDO1, PSEN1, HMGCS2, CYP1A2, TCERG1L, GIMAP4, GRIN1, MGAT2, SLITRK4, PTS, SHLD2, PLK4, BAG6

Decreased fitness (529):
SNX1, IGFBP4, PNPLA6, COXFA4L2, GPR132, RAX, NR1I2, ATOH7, E2F1, KCNE4, GUK1, LRPPRC, RARB, CNP, NT5C2, MAFF, PRDM7, PRDM12, HRK, RAPGEFL1, CSNK1E, SALL1, FBN2, ERF, NKIRAS2,
TRAF4, TGFB1, OGFOD2, ZNF747, CTDSP1, LIMK2, SOHLH1, ZP3, ABHD16B, SLC1A5, LRP12, PIN1, NFIB, PGLS, OR2G2, UBAP1, MAST2, SFN, ITGB4, C1QA, MYL4, ZSCAN4, AKR1B1, IL18, SLC16A5,
KCNG4, BMP5, ABHD16A, ASH2L, CX3CL1, LBR, TYROBP, NMRAL1, PCDHB9, TMPRSS13, OR7C2, HOXC11, HNRNPA0, ATP10A, MAP2K3, DHRS4L1, GPR27, SLC39A5, BCL2L10, CITED4, RAB36, OR2S2, CPSF1, SLC13A3, CAMK1,
ARHGEF19, ARHGAP29, GZMM, RASAL1, RB1, APOM, RNF213, UNKL, GNAQ, PRSS2, ZNF775, PPP2R3B, CTU1, PIAS3, IL17C, RARA, CHST14, CYB5R3, TWIST2, CDC25B, EXOC2, H1-2, EFEMP2, MMD2, CNNM1,
MSC, DUX3, AMY2A, HSPA2, GDF2, PARP10, TRPC7, PQBP1, H2BC18, TFAP2E, ZCCHC3, VEZF1, NR2F6, ATP5MC3, CIC, BCL7A, H2AC8, OLFML2B, CYP2W1, ZNF462, NELL1, SULT1A1, MORC3, BPGM, TAMALIN,
DKK3, NRL, BTF3P11, H1-8, HSPA9, LTBP4, RNF130, GBX2, PTPRC, FUBP3, CERS5, SOX14, HTR2C, SLC39A4, RPS3, IKBKG, IGFBP5, ABLIM3, GPX1, MYBPH, CTSD, ATP6V0A1, ACOX3, KCTD6, ZNF282,
MOB3A, COL5A2, MAN2B1, CD207, G3BP2, WNT5A, NOTCH3, TRPV2, KIF1B, KDM4C, FZD9, MAST4, COX7B2, RFC4, ANXA3, PTGER1, PEX1, ERCC1, CEACAM3, GPR146, NFIC, PIAS4, ADAT3, AP3S2, LAMA3,
HBE1, CYBRD1, MST1R, GRK7, IGF2R, GTPBP3, DDX47, PM20D1, ZBTB17, CNGA3, RASL10A, DNAJB4, H2AC20, ZNF787, PCDHB5, H3C10, IVD, PTGDS, SDS, HOXB6, PPP1R16A, LRP4, ECHS1, EPHA8, HPCA,
CASP7, PRSS12, SNAPC3, SPARC, ZNF454, CD209, PARP12, RPSAP9, RGS19, TUBB4A, GARS1, DAG1, ZNF174, MTRR, TBX3, PLPPR3, ZNF581, ACVR1, RPE, C8G, MS4A4A, PPP4R1L, CANX, ALG12, SLC17A2,
CCDC71, ABL1, NHERF2, DPF2, DHRS4L2, IL4, EMX2, SLC6A9, TRPS1, COQ8A, SLC9A5, CASR, NEUROG2, ZNF48, SPEN, L3MBTL2, FBXO34, H4C13, HTRA4, ZNF672, OCM, CCT6A, CACNA1F, PTGER3, TRAF3,
HIC1, TRIM36, SLC12A3, SMPD3, PTGIR, EIF3H, CELSR1, SOD3, ELF5, JAK3, CARD14, REPIN1, ZFYVE16, KIF17, POU4F3, TSHZ2, DDX31, H1-10, PRPF19, GALNTL5, REG3A, MAPKAPK2, ADCY2, GALR2, UNC5C,
ZNF496, PCDHB11, ZNF484, CACNB4, RAB22A, CP, PRPSAP2, ZNF200, TP73, PAX4, ZNF436, LEFTY2, CCNC, KCNT2, ZRANB2, PCDHB10, HIVEP1, GPR19, RAB14, BCL2L11, MYEF2, SIRT7, TNIP1, PER2, PRKAR1A,
AANAT, TMOD4, HTT, G3BP1, AMELX, KRT85, OXSM, BLOC1S1-RDH5, CTSH, ADAMTS18, COL4A2, AK1, GPR32, HOXA9, TNFAIP8, NXF3, CBFB, FOSL2, GSK3A, MBIP, CDX4, AP4S1, UBA52, TAP2, ACTN4,
GBX1, ADPRHL1, H2BC5, USP40, H2AX, PMS2, MRPS21, AFG3L1P, UCN, TRIP12, DUSP22, PDIA6, H3C7, POMGNT1, HECTD2, SLC28A3, EPX, SH3TC1, SPDEF, HOXD11, MARCO, KRT73, SLC23A1, IMMP2L, FOXM1,
COX8A, TPM2, MERTK, RASA1, RPS14, AKT1, H2AC25, RNMT, OSR2, ARHGAP26, BHLHE22, PLA2G4C, PDHB, JDP2, MTMR14, GPX3, PGP, PTDSS2, H2BP1, YES1, ABHD11, GJA3, RAB21, SAG, PSMA3,
NOS2, IKZF5, PITX3, CHRFAM7A, TCN2, DUXA, EME1, SOX18, GEMIN2, CLASRP, BAG1, SRCAP, H4C9, NUDT1, RFX1, FOXH1, CAMKV, RPL34, ZNF623, OLIG3, ZNF420, PDGFRA, CBX4, HOXA13, PFDN1,
NEFL, MBD2, PDF, CLSTN2, SLC6A16, GPR135, H2AC13, LOC390877, ZFP62, TWF2, D2HGDH, CNGB3, SYT9, DEFA3, MAP3K2, IRAK4, MRM3, MNT, SUCLG2, ESRRA, SERPING1, SLIT2, RHPN2, PAK2, PHF3,
NUMA1, S100A6, DDX49, CLNK, H2AJ, PLEKHG3, BMP3, H3C4, ARL13B, RAB11A, RHOJ, COQ3, ATN1, RABGGTA, FBXO5, CAD, FAM131B, CSK, IGLL1, FNDC3B, DDX41, IL1B, RCN1, IGSF8, NECTIN2,
EGR3, PRDM16, ZNF267, PRAG1, ATP8B1, AEBP1, SSX2, LOC100653162, GDF10, BMP8A, UBL3, IDH3G, DBNL, STRADA, CTSG, TRIM50, ARPC4, ONECUT2, TMPRSS4, ZNF500, U2AF2, LOC442028, RPL37, TRIM31, SP2,
TGFA, FLG2, CSF3, HDAC1, SCO2, KISS1, PRKX, DTX1, RHOT2, GPM6B, LMNA, H2AC12, MYL7, LUC7L, LHX5, JUNB, SYNJ2, C19orf48P, CPT1B, PSMD5, DGKA, PABPC1, GPR142, SULT1C4, FBXO15,
ARPC4-TTLL3, CPE, PIM1, ELOB, PAQR4, ERCC6, H2AC6, ACHE, RAPSN, CCR7, SP8, GATAD2A, POLB, BMAL1, CBLB, TSKU, NME3, TIPRL, NACA, PKHD1, ZNF490, PSMA6, LTB4R, ASNS, INMT,
FGF21, ARHGDIB, GPR143, SLC25A22
